Gene set: outer SZ in midlateral temporal cortex
Species: Homo sapiens
Database: Harmonizome dataset Allen Brain Atlas Prenatal Human Brain Tissue Gene Expression Profiles
Set type: tissue
Association: gene-tissue associations by differential expression of gene across tissues
Measurement: gene expression by microarray

High expression (1640):
PNPO, KCTD6, LEP, RPS13, CDH20, THAP9, PTAR1, ADPGK, ACTR2, UTP11, RBMS2, URB2, SERPINE3, LOC100127886, MAPRE1, SEPTIN9, UPF3A, NCBP2, FKBP8, ZBTB3, RPL13AP6, SLC39A2, OPN1LW, SRR, STOM,
RPL18AP3, KDM7A, TPRG1, SPMAP1, UBXN2A, ZNF560, SLC25A20, PGBD3, WDR24, ACVR2B, LOC442113, NIF3L1, FBL, CIAO1, BCL2L2, AQP7, DENND4A, PGPEP1, WARS2, UEVLD, RPL13AP5, SIRAL2, SMUG1, OTOS, TMEM186,
SDE2, ADAM10, BACH1, HECTD4, MRPS18A, LOC401805, SHMT1, ANAPC1P1, RPS14, MTNAP1, AKIRIN2, MXI1, GKN2, ANKFY1, TIFAB, YTHDF3, RPS26, LOC286359, MAPK1, LOC284242, METTL25B, SORD, MKNK1, SNHG29, FOXN2,
RPLP1, KDM5D, ACTR5, C12orf42, LRRC8C, KBTBD12, RXRA, ZKSCAN8, TMEM177, GALNT5, ARL5B, RPL36, SLC30A6, LOC79160, LOC729313, PCYT1A, PPP6C, NR1H3, ARHGEF6, MYEF2, ACSM1, KLHL20, TAF4, TLCD5, VSX1,
STAT3, GALNT12, IKBIP, SCRT1, GTF3C2, ARHGAP11A, EPB41L5, ACOT9, TMCO6, ATP6AP1L, RPL10A, SLC13A3, TIMM8A, OFD1, THBS1, FAM120C, SPACA5, GIMAP2, CT47B1, C9orf152, LOC100287049, WDFY3-AS2, TLX2, ALG1L1P, CLDN2,
GSTM5, REC8, RIMOC1, BRCA2, PAFAH1B2, SETD7, RPL29, NOD1, ZSCAN30, GUCD1, WDR55, RHBDL2, FPGT, SLC25A24, ADIPOR2, PEF1, DUS4L, ZNF593, LOC100131785, LRRC57, GXYLT1, CDK12, OXSR1, EXOC4, C12orf57,
RNF180, LIN54, RNA28S5, ZNF764, DNASE1L1, RPL18, RNPEPL1, ANP32B, RPL13, TNFRSF6B, COPS7B, FANCF, RPL10L, THBS2, ABHD16A, LOC131055, STON1, SPRTN, TOMM20P4, AIDA, SSR4, ALG8, FNIP1, UBA52, CARF,
ZNF426, ACSBG1, PCNT, SH3TC1, RGS20, HNRNPA3P1, ELP5, BCL2L15, PTRHD1, ZWILCH, LOC648771, OSGEPL1, CDC42EP3, VPS37D, ELAPOR1, PPP2R5C, BAIAP2L1, RPL30, HOPX, FLJ16124, SDCBP, HTRA1, TTLL7, DPY19L1, ZNF322,
PCDH12, DHX33, KRT17P5, GCH1, TRMT112, C19orf53, SNRPD2P1, RPS26P11, UXT, OLR1, CIRBP-AS1, OPN3, FETUB, BTBD7, STYXL2, YOD1, TMC4, CARHSP1, CDC42SE2, SORBS2, RBM15, RBM3, ABHD14B, SCML1, LAMA5,
EIF3K, TRIP11, ZNF586, PRDX1, SLC8B1, ADH4, RAB12, PPP1R17, ANAPC11, NRF1, ANTXR2, UNC5A, TMEM54, UBQLN1, NACA2, CD72, LARP4, ATP6V0A4, METAP1D, UCA1, LOC126170, USP3, TMEM41B, TAB2, DAZ1,
LY6G6E, OGFOD3, CRTAP, GLYR1, ZNF140, G3BP1, NEMP2, EEF2K, ETV5, TTBK2, BMF, HMGA2, ANHX, ARSH, MRPL54, TMEM219, ACOX2, TSTD2, RFT1, TCEA1, PUDP, LCT, KNG1, ZNF772, LOC100287430,
CGGBP1, RPL39, LOC79999, NUP50, HSD17B11, CACNA1F, NAT1, HP1BP3, PANX1, NCF1, MTX3, SFTA1P, TEX46, MAN2C1, FLJ33534, THOC6, BROX, EIF4EBP2, SYCE2, DOCK2, CRKL, PREX1, MRPL53, MAST4, CASP8,
ZNF335, WDFY3, CHMP3, TXLNA, PLA2G4E, IRF9, NUP188, TIMM10, POLR3G, TAF15, ZSCAN5A, ISCA2, LINC00242, ZNF875, GCFC2, LRTM2, KLF3, THAP7, INTS6L, KIF13A, S100A14, PTBP2, GSR, ARHGAP11B, KLRF1,
CLDN6, RPS6KB2, ZNF704, LAMP1, ANP32BP1, RSBN1, RBM27, PUS7, HLA-F-AS1, NOSIP, LOC441601, MYB, EZR, PIGH, NATD1, HNRNPA3, GTPBP2, NONO, RPL23A, ZNF441, CERS2, THSD4, BORCS8, PHF20L1, OAF,
KCNJ10, RASD1, CYB561A3, FUOM, C5orf24, ZNF322P1, ITGA2B, TRERF1, MIF4GD, GSDMD, APOBEC2, ZKSCAN5, HIRIP3, TMPRSS5, LOC100130746, PUS10, CD177, APCDD1, ANP32CP, HMCES, KBTBD2, CLSPN, FAM168B, LSM5, STX8,
LANCL1, SMAD5-AS1, AKAP17A, TSSK6, SERPINH1, TMEM38B, ZDHHC5, UCP2, HHLA1, RPS6, LYG1, DIP2B, SNHG5, ZNF502, LOC401242, UNKL, RPL14, EXOSC8, MOSPD1, PRKG2, GNPDA1, AGFG2, ATAD2, TMED4, RPL7A,
OR1D5, TMEM209, CSRNP1, SLC5A10, CA12, IGSF3, LINC00921, CSNK1A1P1, RUMY4, RPS5, ARL6IP4, MACF1, NDUFA7, ALOX15, PLAT, LGALS3, CCDC88B, MRGBP, RACK1, TESK2, SLC19A1, ZNF526, USP13, NELFE, FUT4,
SPAG9, PCGF2, RPS20, GBGT1, RAET1E, LOC342541, ATG7, CPSF7, NAIF1, UBXN4, VAMP3, CCDC9, ZNF468, PDLIM2, RAD52, TMEM60, CLP1, MARCKS, RNF213, ZNF599, SLC12A2, ZDHHC21, PPIAP31, ASCC2, GSTT2,
TYK2, MEA1, FAM209A, CCDC18, ELAC1, CCDC154, RSPRY1, PCSK6, PRTFDC1, GPR19, PRMT5, TRIM21, PKDREJ, ARHGEF19, PLCB3, TMEM68, ZCCHC3, GPR34, MTMR12, PMFBP1, NTAQ1, POLR2G, GATAD1, KCNRG, AKR7A2P1,
PREX2, ADAM2, COPS8, TP53RK, RPL23AP53, DYNLRB1, SLC24A5, MOCOS, NSL1, TRMT2B, BORCS5, SLC49A4, POLG, TXLNG, SENP5, H3C1, RPS28, RHOJ, TMEM223, APOL4, FOXF1, DMAC2L, CFAP58, NEUROD4, MRPL23,
ARFGAP1, RHPN2P1, PPAT, CYTH3, FGGY, SEPSECS, CAPN9, MRPL14, GGTLC2, CXCR1, ROBO2, PAG1, TPCN2, SAP18, HIF1AN, MBTPS1, DGCR2, PDE6A, PSTPIP1, CERK, SAT1, TENT5C, OR4K1, TMEM144, FLOT2,
EMC6, LEPROTL1, COXFA4L2, ANXA7, LOC439933, CLIC4, ARRDC3, NEK4, TRAM1, UBE2J1, RAB3GAP2, SLC1A2, ABHD5, RPL37, PARN, PDE12, CATSPERG, WDR76, CHUK, PAN2, RPL3, DPM3, EPHA5, NANOGNB, ZNF718,
HMSD, CUX2, BTAF1, MGC72080, NFE2L2, FKBP15, INSYN2B, RAB27A, LOC390282, EIF3A, CD59, NEUROG1, CXCL16, CNDP1, RNASEK, LINC01558, GCDH, MIR155HG, NPLOC4, ZXDC, RDM1, UBQLNL, EIF3H, CERS4, OR2T27,
ZFP69B, CALHM5, OTUD6B, AXL, PGGHG, AKAP11, ARPIN, SLC25A5, VKORC1, SRARP, KDR, RBCK1, ACTL10, FBN2, CFHR3, BMX, XRCC2, ARHGAP12, DYNLT2, SLC71A2, ACOX3, CENPH, ITGB1BP2, SIGLEC8, RANBP1,
TRIM55, EXOSC2, ATG10, DCP1A, VMA21, TLK2, ETV3, HYAL2, TFPI2, STK3, CMYA5, STT3A, RPL29P2, DDT, SET, AGER, LAS1L, BRAT1, CD58, RPS2P32, RPS23, CHAMP1, CCL19, LYPD6, POU3F4,
LRP2BP, PHLPP1, LZTS2, GINS4, ZNF2, CHST3, CCSAP, CPNE3, MNX1, CLMB, CASP10, HNRNPA0, ZCCHC8, OSGEP, CFAP418, LFNG, C1orf35, RAB7A, ROR1, RPL28, PCDHGB1, SOST, SFMBT1, MEGF10, FICD,
RGL1, MANEA, IRF7, SLC15A2, GULP1, UGT2A3, MICA, SLC25A18, MYL11, KCNQ2, CXXC1, WFIKKN1, TNFSF10, NAA50, FASTKD3, GPR35, NUCKS1, LRIG2, CHKB, HAUS6, CLTRN, ZNF394, RPIA, SUN1, KLHL24,
BLOC1S1, EXOC6B, LOC100131294, PTTG1IP, SLC27A1, AGO1, CLN6, YBEY, RPL35A, SKP2, NUDT22, IQCF2, BCL2L14, SLC38A3, ZSCAN29, PTRH2, OR7E91P, RPS4Y1, TRPT1, TSEN34, C16orf95, SPACA6, LOC389765, TRMT112P6, EIF3F,
UGT3A1, KNSTRN, CNR1, DDX6, FAHD2B, SLC2A5, PLIN3, KIR2DL4, SP4, KDELR2, MS4A14, SGF29, LOC344593, GNG5, TIMM9, HDGFL2, DKKL1, JADE1, NOL9, NAP1L1, ZNF22-AS1, ACACA, ADAM28, RPS10, SLCO4C1,
CATSPER3, ITGB1, PLPBP, DHX15, ARHGAP5, CEMIP2, GTF2H4, MRPL45, MRI1, XDH, AQR, ACSM5, CD180, ZDHHC20, KLHL27, CCDC50, IFITM3, NXN, RPS2, ECT2L, ZNF17, CORO2B, UBE2S, GPR39, PKD2L1,
CIMIP6, SAP30L, PRAG1, PGBDF, CILK1, CUTA, NFXL1, ZEB1, ANP32D, AP3M1, TPM2, OGFOD2, PARVG, MOG, LIMD1, BTF3, SLC49A3, GABARAP, MED23, PSME1, CEP97, HVCN1, COX7B2, HRCT1, COBL,
RPL12, ADAMTS1, AP4E1, SSU72L6, RPL3P2, TIMM10B, LOC440292, SMARCD1, MYCL, MIS12, GPX1P1, NDUFA6, PSMB1, SAMD4B, TBX18, GSTP1, ANP32AP1, FOXN3, BTBD17, LOXHD1, CNN3, RPS24, CERCAM, UNC5D, TRAPPC9,
SSR1, REEP4, DSE, SPTLC1, PLXNC1, TIFA, SPRYD4, TOR1B, PENK, TMUB2, PRSS22, HSPBAP1, ZBTB41, ZBTB37, SLC25A46, CEP131, COL9A2, PHEX, NANP, MOXD1, TMEM97, UBE4B, ERCC1, STK17A, EIF3G,
ZNF189, PKMYT1, FAM209B, PMAIP1, LEPR, SNRPD2, EEPD1, BGLAP, IPO8, HLA-L, SLC9A3-OT1, WDFY4, ARL11, URM1, LOC646626, FAM107A, NUDT16, EPM2A, POGLUT3, APOL2, RPL38, APOBEC3C, MCMBP, CH25H, SIT1,
EIF2D, AKTIP, TENT2, THAP10, CYFIP1, ZNF620, ABCB10, ZNF407, SCLT1, NPEPL1, POLA2, HMCN1, MTRF1, LOC728327, CECR2, DPAGT1, POLE2, HMGB3P6, KCTD3, MRC2, WEE1, NOTUM, RPS10P7, NUP155, SCAND1,
PSMB6, FKRP, RAD54B, FBXO11, RABL3, CDK11A, ASRGL1, PRXL2B, SPATA24, WDR59, TIMP1, NPCDR1, GCAT, GPIHBP1, PSMB4, SPC24, ATE1, SSX5, RPL21, TVP23A, BTF3L4, ATAT1, ZNF235, CCDC88C, ELOVL2,
ENOSF1, SLCO6A1, ERAP2, PUM2, ELOA, BCL2L11, ZNF35, KRTAP4-3, PRO2012, RARRES1, PALLD, RTKN, ORAI1, SOCS1, CCDC125, UGT8, KMT2C, ANGEL2, POLR3A, ORMDL2, GTF2IP1, DAZL, NECAP2, ZBTB5, HAUS5,
MAMDC2, PCSK1, ZNF671, FEM1C, FXYD2, ZNF211, TEDC1, PRR35, DHX16, TNFRSF10A, RTF1, FAM167A, CPXM1, KMT2A, PSPH, PLA2G3, IGDCC3, RPP25L, TIMP2, NEMP1, LCA5, PFDN5, NOP14-AS1, ACSS2, SOS1,
ZCCHC24, PDCL, BAZ2B, SLC16A5, BUB3, FANCA, INTS7, LUZP4, SLURP1, LIX1L, TCN2, PRAMEF7, XRCC5, GRAMD1B, LRP8, SLC23A2, COG2, PROKR1, BTF3P11, RPS12, MRPL21, CAPG, HSD17B10, RECQL, ARHGEF5,
CRNKL1, AIRE, KRIT1, CD276, CAPN15, TOB2, TCHP, ARSF, MBNL2, AACS, RASSF2, SHB, RAP2C, AGFG1, ROBO4, RPL32, CORO1C, IL19, HES6, ABCD3, CHRNA5, ARSL, ICAM2, RNF115, ARHGEF2,
ALYREF, ZNF749, AGAP9, LARP4B, IQGAP2, TGM2, OR52B4, LACTB2, CIMIP2B, COX8A, SLC39A1, CTH, LRCH1, RPRD1B, IKZF1, PSMB7, NOTCH3, MIDN, KRT72, CDH23, EMX2, LOC100133315, WDR86, ADAM9, ALDH16A1,
SLC39A11, JUND, GRHPR, RMP64, RPL23, ASB7, EEF1D, FOXM1, SLC67A2, PLA2G2C, RBM22, BCAS1, SLC26A2, PGBD1, IFI27L2, AIF1L, RPL35, MMRN1, HAUS4, JMJD6, EMC8, KLF12, ZNF334, ASPRV1, PARS2,
PHLDB2, FSCN1, OR8A1, DELE1, CDK13, SLC16A13, CENPW, LINC01590, NUTF2, ISG20, NUMA1, RPS11, ZNF286A, MAD2L2, SMOC1, ZNF732, OR8G1, MBNL1, DDX17, ETV7, VPS4B, TBP, THYN1, PGAP3, WASF2,
FLJ30679, SLC71A3P, IRX6, RAB13, RAB8B, RLIMP3, LIMS1, GLO1, C6orf120, CHCHD7, PABIR2, FBXO32, DAPK1, TNFRSF25, DDX60, HLA-H, DMRTA2, YY1P2, ELAVL1, RYK, GM2A, ECE1, PMF1, SERPING1, SLC38A2,
TIMCCP1, DMAC2, SLC31A1, ING5, ARSJ, ADAMTS7, DERL3, SAPCD1, LDLR, SYNCRIP, ABCB8, SLF2, RTCB, TSPO, CTBS, NPC2, STAT5B, ALX4, SLC24A1, FAM199X, SPMIP2, GMFB, GATC, PRR22, TDP1,
MED28, ATP5PO, MAGED2, ARMC7, RPL26, RSBN1L, FURIN, OR7G1, TMED7, SLC9A3, GPR17, DPP8, RAB37, AMOTL2, ZNF717, OR10G3, NDUFC2, UBAC2-AS1, PROCR, CAD, PPIH, SARDH, DNAJC15, CHAF1B, LRRC9,
CRIPTO, RPL34, CWF19L1, PDCD7, BMPER, PRR14L, DCDC2, ATF6, IFI44L, PPT1, ST13P2, KRT16, POLR2D, SLC2A1, ATP6V1G3, FOLH1B, DMRTB1, DISP3, GALK1, MBD2, PAXBP1, GGTLC1, LSM12, PER2, HSPB1,
UCP1, RAB9BP1, ADCY4, IFI30, MAP4K4, CHAF1A, KRTAP19-2, C1orf56, GRAP, TMX1, TMEM132B, TMEM35B, ZSCAN31, ERO1B, PHLDA1, SPR, PPFIBP2, LOC148430, MPDU1, NUB1, LOC100129917, FAM124B, IL12A, NME6, RAB4A,
H2AC11, CCS, PDLIM3, GABPB1, DDX11L2, DEPDC1, PIK3R6, RNPEP, PPP1R12A, SEC22B, TGFB1I1, DEK, ZNF688, RPS19, RNASEH2C, LOC284912, ZNF639, ATP6V0A2, EVI2A, TMTC3, HNRNPA1, BAZ1A, ANP32E, PHYHD1, COMMD10,
TPT1P9, TSLIG2, DLEU2, FCGR3B, AMIGO3, SLC6A10P, KMO, WDR36, DYNC1LI2, CIAO2B, SLC38A5, GEMIN5, DTYMK, NMT2, SLAIN2, LINC03040, PCBD2, DNAJC27, GINS3, PRND, TMEM245, HPD, CHD1, PARD3B, TTC23,
DDX55, SSR2, PLVAP, LOC402644, PTK7, QSOX2, DUSP14, EEF1G, ANKRD16, PPIE, NAGA, NBPF15, ALDH1L2, SEPTIN10, NRAS, UBE2NL, DCPS, PTAFR, ICE2, AK2, MRPL39, PGLYRP2, PRELP, SERINC5, HAX1,
ERCC6L, TLR4, CS, DBN1, IL15RA, ENTPD7, NRROS, FAN1, PPP1R35, FKBP9P1, MUTYH, POP5, KPNA2, U2AF2, DNAJC3, RPS27A, CETP, TMEM158, COA4, MEI1, SNAI3, EIF4E2, GGA2, LOC732272, RTP5,
CABP7, FANCG, MKRN2, TEX101, GNG11, NOM1, RELA, ROMO1, H2AB1, PPP1CC, METTL1, FBXL8, VWF, MKLN1, DOCK6, GDPGP1, SH3RF3-AS1, LY6G6D, PRR32, CRLF3, RCC2, SMG6, SMURF2, MCM6, SLCO1A2,
MED11, STX2, TMEM263, TMEM204, COMMD4, SCD, NOPCHAP1, CFH, MTCL1, DDX47, EOMES, GUCY2C, SNRPEP4, IFI44, CPM, NIT1, HCAR2, MOV10, EXOSC6, MAPK1IP1L, TSPAN31, XPC, JAK1, ERP27, UTY,
RNGTT, IGFBPL1, SIX4, RRAS, SLC2A4RG, FRS2, STAMBP, MDM4, FN1, ANXA6, KNTC1, HMBS, TMBIM1, RTP4, TBX1, DCUN1D1, IFITM1, ZDHHC4, ACBD3, ZNF280C, PRDM9, ZBED11, IL1R1, ZNF567, PAQR8,
TMBIM4, CACUL1, LOC441455, APLNR, BARD1, NDUFA2, TCF3, ASB1, LOC100129492, SNRPCP2, STEAP4, ADAMTS5, HSD17B8, MED27, RAD51C, TEK, GLA, REEP3, CHSY1, HLA-F, ZNF366, STK38L, CCND2, POC1A, MT2A,
RPL19, PDZD11, TPM4, ASL, HAVCR2, EPHA3, CRH, XAGE3, UGDH, MINDY1, CALCOCO2, NFATC3, VOPP1, DSN1, TTC29, DUS3L, EIF3M, EFHD2, DPM1, OR14A16, TYMSOS, SOX30, FABP4, CNGA3, RPS15,
DDX42, METTL3, PAK1, SMIM7, EFTUD2, SPG7, ST8SIA1, GLB1, PPCDC, IQCC, WDR91, TMSB15B, FAU, GLIPR2, KCNN3, DDX3X, STOML2, RENBP, TXNRD3, XPO1, RBM8A, TYW1B, RNF34, HGF, VTN,
PRMT6, MYL12A, SMC2, STON1-GTF2A1L, CHEK2P2, EDN2, COQ8B, SEPHS1P1, TMEM216, RPEL1, PRKX, LDLRAD3, MPST, RBM23, KY, ZSCAN12P1, APLF, PARK7, SLCO5A1, CUL4B, KIF13B, GNB5, TSPAN1, SNRPD1, INAVA,
TCP10L, PPAN-P2RY11, PGRMC2, LOC401052, EDRF1, FUT8, RRP8, ZNF287, LOC100131510, BLM, TCF12, LRCH3, FADS1, CDC25A, TCTN3, PGLYRP1, NLRX1, JAML, OR2D2, USP39, ZNRD2, EVC2, C7orf33, FOXN4, PIK3C2A,
POP4, INSIG1, UHRF1, LTBP1, NAPSB, C1QTNF6, GAS2L3, EPHB6, MSH2, DNAH3, DKFZP434F142, LRRC58, MT1G, COQ9, PLAG1, PDPN, NME4, PRKAA1, RNF181, IFI35, AGXT, H4C14, APPBP2, CDH5, RFXANK,
MRPS14, NAB1, KIF12, PAIP2B, FHDC1, B4GALT1, NET1, PLEKHM1, HDAC8, LIN9, RPS6KL1, MAGT1, SERINC2, HDX, LOC391322, PCBP2, DDAH2, PTGDR2, SLC19A2, CDK2AP2, DHH, ST13P18, BMP2K, GHDC, MT1X,
KRTCAP2, H2BC12, NUDT21, PCAT4, NFKBIL1, SLC35A5, CLIC1, EMSY, WDR20, AQP10, CHCHD2, PKN3, MSL2, CKAP2L, KLHL25, SEPHS1, HEY2, GIN1, RAB35, GPC1, FAM53B, PIK3IP1, PAX8-AS1, RHPN1-AS1, RSRC1,
PET100, ODC1, TGS1, EMP3, ATXN2L, TRHR, KCNAB2, CHLSN, PKNOX1, MTM1, HNRNPA1L2, ALDH2, ERLIN2, PTBP3, NDUFB7, TPRA1, CPLX4, SWAP70, CMTM3, HYI, RTF2, C15orf61, FBXL5, MESD, XRCC6,
DDX60L, LOC400684, FLJ43681, RBM25, CDIN1, INO80C, FLNC, RBBP5, CMTM1, LOC645166, CINP, RTL5, FNDC3B, NUCLEOLIN, DHODH, ARHGAP18, FLT1, SCNN1G, INTS2, CASR, KIF22, UFL1, FCGBP, STX10, PAPLN,
TCF19, TEF, CMBL, LEPROT, NLRP3, CCNJL, ZNF511, UTP20, IQGAP3, MGC16025, PAF1, BATF, RER1, APOBEC3G, ASMT
